Organism: Xenopus tropicalis
Source: Alliance of Genome Resources disease annotations
Evidence codes: IEA electronic annotation

Associated genes (1):
- KIAA0586 (KIAA0586): implicated via orthology, IEA based on KIAA0586 (Hsa)

Disease: Joubert syndrome 23
A Joubert syndrome characterized by delayed development, abnormal eye movements, and abnormal breathing pattern, and molar tooth sign on brain MRI that has material basis in homozygous or compound heterozygous mutation in the KIAA0586 gene on chromosome 14q23.
Identifier: DOID:0110992
Synonyms: JBTS23
Parent terms: is a Joubert syndrome
